Transcription factor: ETS1 (ETS proto-oncogene 1, transcription factor)
Species: Homo sapiens
Database: ChEA3 tissue library, adipose
Content: genes co-expressed with the factor in samples of this tissue

Co-expressed genes (300):
PRKCH, GIMAP6, S1PR1, ADGRF5, HNRNPH1, FLI1, FLT1, GIMAP5, PECAM1, TEK, ADGRL4, GIMAP8, LRRC8C, MGAT4A, SEC14L1, FNBP4, SPARCL1, MYCT1, ANKRD29, CD93, MFSD6, A2M, DDX17, CD300LG, HLA-E,
EFCAB14, GIMAP7, PARM1, LRCH1, AGO4, TM4SF18, AIF1L, DIPK2B, EPAS1, SPATA13, HECW2, AFDN, ABLIM1, CYYR1, ST6GAL1, EMCN, NKTR, DGKE, ERG, GIMAP2, PNISR, DENND11, ST8SIA4, NLRP1, UACA,
PTPRB, RAPGEF5, RCSD1, SH3BGRL2, CD2AP, CARD8, YTHDC1, TRIB2, ZMAT1, SFPQ, LDB2, LUC7L2, RNF38, SNX1, SHE, PRPF38B, DSG2, SRSF11, ARGLU1, SV2B, GVINP1, ENPP4, PKP4, BTN3A1, HNRNPH3,
NR1D2, PALM2AKAP2, CDH5, MTUS1, USP4, SRSF5, SF3B1, RBM26, BTNL9, DACH1, ITSN2, CALM1, COL25A1, ATP8A1, EZH1, LCP2, FRMD3, DYNC1LI2, LUC7L3, TMEM150C, STAT5B, JAM2, DMTF1, EPB41L2, PHF10,
ARHGAP19, IRAG2, CLEC2D, PRP4K, N4BP2L1, DDX42, GIMAP4, SLC60A1, TCF4, CD34, U2SURP, GPR160, RP11-488L18.4, ARHGAP25, KLF8, GPRASP1, MYSM1, OGA, ITGA1, RIMKLB, SENP7, CEACAM21, KLF11, SUN1, KBTBD2,
WSB1, KDM3A, PTPN12, CD46, STX16, ZNF326, CTNND1, GOLGA8A, ZDHHC17, RGS5, RHOJ, RBL2, SHROOM4, DPY19L2P1, ZNF33A, PAFAH1B1, KLF3, KAT2B, ENPEP, PODXL, KDR, LRATD2, HMGB1, MFNG, APOL3,
IKBKB, LPAR6, EIF4E3, WAC, SATB1, CCDC68, MSN, DPY19L2, TGFBR2, KLHL14, PCMTD2, CASP10, KDM7A, HECA, KLHL3, RPS6KA3, MYO5C, NEK3, MEF2A, CNOT6L, PIK3R3, TNFSF10, LSM14A, GOLGA8B, RBBP6,
LAMA3, KLRF1, AC069282.6, MEOX2, CEP68, ZRANB2, DOCK9, PRPF3, HEY1, KL, DAZAP2, RBM25, RGL4, CLIC2, FYRD1, TIA1, FBXO11, ABLIM3, CNTNAP3B, OGT, ZNF366, RNPC3, CCDC85A, SPTLC2, CCDC88C,
TAB2, FAM107B, MARF1, GIPC3, ARID4A, USPL1, ITPRIPL1, NOSTRIN, KMT5B, MT-ND1, TSPAN18, LY75, RBM17, SLC10A6, RBM5, MSL3, SORBS1, GOLGA6L5P, ZNF700, TAL1, PALMD, GSAP, NTRK2, PABIR2, TACC1,
CBX7, ARHGAP30, SYCP2, CCNT2, TXNIP, MYO6, IKZF1, PICALM, IMPG1, FOXJ3, RFX3, GIMAP1, CPSF6, NR2C2, FGD5, PREX2, ARHGDIB, CTD-2224J9.8, TBC1D15, KCTD12, DDHD2, RRN3P1, ITPKB, IL2RG, GBP4,
MMRN2, GPRC5B, ZMYND11, LNX1, DNM3, ELOVL7, F8, HSD17B13, RASSF3, NLRC3, EOMES, INPP5D, TSPAN12, GABPA, ZNF266, FGL2, GUCY1B1, PNN, SYNJ1, HCLS1, H2AZ2, CCDC82, UPF3A, KIAA1671, PLEKHH2,
GOLGA8N, TMCC3, ALG13, RP11-1094M14.8, PLEKHF2, ARHGEF7, ZNF662, RGPD6, LPGAT1, ZBTB14, CELF2, ANKRD10, CYTH1, SOX7, PPP4R1L, DPP8, LRRC70, LITAF, WIPF1, AVPR1A, SCN4B, SAP30L, WWP1, ADAM22, CSDE1
